# primary autosomal recessive microcephaly 1

Organism: Rattus norvegicus
Source: Rat Genome Database disease ontology annotations
Evidence codes: ISO sequence orthology

A primary autosomal recessive microcephaly that has material basis in homozygous or compound heterozygous mutation in the MCPH1 gene on chromosome 8p23.

Genes annotated directly (2):
- Mcph1 (microcephalin 1): ISO from CTD; ISO from OMIM; ISO from ClinVar PMID:12046007; 1 more
- Wdr62 (WD repeat domain 62): ISO from ClinVar PMID:25741868

Identifier: DOID:0070285
Synonyms: MCPH1; PCC syndrome; premature chromosome condensation syndrome; premature chromosome condensation with microcephaly and mental retardation
Parent terms: is a autosomal recessive primary microcephaly
